Organism: Xenopus tropicalis
Source: Alliance of Genome Resources disease annotations
Evidence codes: IEA electronic annotation

Associated genes (1):
- polr3a (polymerase (RNA) III (DNA directed) polypeptide A, 155kDa): implicated via orthology, IEA based on POLR3A (Hsa), Polr3a (Mmu), RPO31 (Sce)

Disease: hypomyelinating leukodystrophy 7
A hypomyelinating leukodystrophy characterized by autosomal recessive inheritance of hildhood onset of progressive motor decline manifest as spasticity, ataxia, tremor, and cerebellar signs, as well as mild cognitive regression that has material basis in homozygous or compound heterozygous mutation in the POLR3A gene on chromosome 10q22.
Identifier: DOID:0060794
Synonyms: 4H leukodystrophy 1; 4H syndrome; ADDH; ataxia, delayed dentition, and hypomyelination; ataxia-delayed dentition-hypomyelination syndrome; odontoleukodystrophy; dentoleukoencephalopathy
Parent terms: is a autosomal recessive disease; is a hypomyelinating leukodystrophy; is a anodontia; is a hypogonadism; is a Ataxia
